Organism: Homo sapiens
Source: Harmonizome dataset DisGeNET Gene-Disease Associations
Set type: disease
Association: gene-disease associations curated from genetic association studies
Measurement: genetic association by data aggregation from genome-wide association and other genetic association studies

Genes (189):
ACAN, ACSL4, ADAMTSL4, AGL, AMMECR1, APC, ARID1B, ARVCF, ASXL2, ATP6V0A2, ATP6V1A, ATP6V1E1, ATRX, B3GALT6, BANF1, BCR, BGN, BLM, BMP2, BMP4, BUB1B, CANT1, CCBE1, CCDC8, CDH11,
CHD7, CILK1, COG4, COL11A1, COL11A2, COL1A1, COL2A1, COL9A1, COL9A2, COL9A3, COMT, CRKL, CTSK, CUL7, DCHS1, DDR2, DHODH, DNMT3B, DVL1, DVL3, EBP, EFTUD2, EHMT1, ERF, ESCO2,
FAM20C, FAT4, FBN1, FGFR1, FGFR2, FGFR3, FLNA, FLNB, FOXC1, FZD2, GATA1, GLI2, GORAB, GP1BB, GPC6, GRIA3, GSC, HBA1, HBA2, HERC1, HIRA, HSPG2, HUWE1, INPPL1, JMJD1C,
KCNE5, KCNJ2, KIF1A, KIF22, KIF7, LARP7, LBR, LIFR, LMNA, LOXL3, LRP2, LRP4, LRPPRC, LTBP4, LZTR1, MAF, MAN1B1, MAN2B1, MAPK1, MBD5, MECP2, MED12, MGP, MYH3, MYSM1,
NDP, NECTIN1, NF1, NFIX, NGF, NONO, NOTCH3, NSDHL, NTRK1, OBSL1, PAX3, PCGF2, PDE4D, PEX1, PEX12, PEX7, PIGA, PIGV, PIK3R1, PLOD3, POGZ, POLE, POLR1C, POLR1D, POLR3A,
POMGNT1, POR, POU1F1, PQBP1, PRKAR1A, PRMT7, PTH1R, PYCR1, PYCR2, RAB23, RAB3GAP1, RAB3GAP2, RAI1, RDH11, RLIM, ROR2, RREB1, RSPRY1, RUNX2, SATB2, SCARF2, SEC23A, SEC24C, SEMA3E, SERPINH1,
SETBP1, SETD2, SF3B4, SH2B1, SHANK3, SHH, SIX3, SLC26A2, SLC2A10, SLC35D1, SLC6A8, SMAD3, SMAD4, SNRPB, SOST, SP7, STAG2, TAT, TBL1XR1, TBX1, TBX22, TBX4, TCOF1, TFAP2A, TFAP2B,
TGDS, TGFBR1, TGFBR2, TMEM237, TONSL, TP63, TRPS1, TWIST1, UBE2A, UFD1, WNT5A, YY1, ZBTB20, ZNHIT3

Gene list: Malar Flattening
Underdevelopment of the malar (frontal) process of the maxilla, appreciated in profile and/or by palpation. (Human Phenotype Ontology, HP_0000272)
Link: https://www.disgenet.org/browser/0/1/0/C1858085
